ZNF772 (zinc finger protein 772)
Homo sapiens, ChEA3 tissue library, innate immunity

Content: genes co-expressed with the factor in samples of this tissue

Co-expressed genes (300):
ZNF260, CEP97, DDX6, FER, TMEM106B, CEP290, RSBN1, SPAST, ZNF606, SLC30A9, ZKSCAN1, SEPTIN7, PCNX4, CBX5, ZFP14, UBE3A, FBXW11, SCRN3, RPRD1A, CLASP1, DHX40, FBXO45, EXOC5, SNAPC3, ZNF354C,
MATR3, ZNF292, ZNF229, ZFP30, HLTF, TP53BP1, NUCKS1, HACE1, DENND5B, NSD3, CAMK4, USP47, KATNAL1, DDHD2, RP11-382A20.3, DZIP3, ZNF181, ABI2, CLASP2, CLCN3, FNBP1L, LIN7C, GSK3B, LNPK, NF1,
IMPACT, G3BP2, VMA21, NKAPD1, SCAMP1, SMARCC2, MSI2, PTPN11, FZD3, ARL10, CLCC1, PRKCI, ATAD1, ZNF160, ARPP19, CECR2, ERC1, ADGRL3, TTC3, CASD1, ZNF608, SCRN1, PGAP1, MAGI3, ATRX,
DPYSL2, DENR, RFX3, USP22, PPP1R9A, SEPTIN2, FAT3, KLHL9, TMTC4, ST8SIA1, ALKBH8, CRACD, KIF3A, MTX3, SOX4, IFT38, CXXC4, ERBB4, RUFY3, DOCK7, ZNF770, ATP9A, IFT81, MYEF2, OBI1,
KLHDC2, KIF1B, QKI, DACH1, SLC12A2, TMEM170A, ZNF558, ANKRD50, WNK3, RFTN2, KIAA1549, PNMA2, AP2B1, NBEA, CCDC102B, MCC, MAP2, NONO, EML5, ZNF607, CSRNP3, TENM3, ARHGEF9, MINDY2, KBTBD6,
ASXL3, MPDZ, HNRNPR, KLF7, MBOAT2, PREX2, SCN3A, SPTBN1, NUDT3, DOK6, LRATD1, ANK2, PDS5B, BOD1L1, TRIM37, DCX, LRRC4C, TOP2B, ZEB1, ZNF532, HACD3, NOVA2, ZNF12, BCL11B, SOX11,
ZFP28, TRIM2, TMEM178B, BTBD10, ZC3H13, ROBO1, CLVS2, POU3F4, SEPTIN11, KLF12, MAGI1, KAT6B, ZFHX4, ABAT, MYT1L, PPP2R5E, GAB1, MYH10, PDE3A, AFDN, MAP1B, ADGRB3, ARK2C, POU3F2, STOX2,
KCTD3, CBX1, RAB3C, EGLN1, ADCY1, B3GALNT1, KALRN, TMEFF1, XKR4, IFT70A, FAM199X, VGLL3, RCN2, CACNG8, GRIA3, RUNX1T1, PCDHB10, ATP2B4, PBX1, TCEA1P2, MARCHF6, CACNA2D1, RP3-403A15.5, CETN3, PTPRZ1,
PEG3, DCC, IGSF3, ZIC3, ADGRL2, DYNC1H1, AKT3, PTPRG, ELAVL2, PCYT1B, NEO1, PIK3R3, THSD7A, SOX9, CHL1, SLC39A10, NFIA, NFYB, NMNAT2, PAK3, ZFP90, CXADR, LRP2, TMEM47, CNTN4,
PJA2, NAP1L1, DCLK1, AKAP6, RELN, MAP6, PTPN13, AKAP9, KLHL23, CDH2, KIF5C, KLHL42, LRRN3, KIAA1549L, HMGN1, ZIC1, SRP9, CASC3, KLHDC10, PFN2, SGCB, KLHL7, ADAM22, SCN3B, AASDHPPT,
GPM6B, ENAH, SEMA6A, RBFOX2, RAB9B, LIMCH1, ROBO2, TNKS, SPIN4, ZBTB18, SERTAD4, PLEKHA8, MMP16, MSL1, NTRK2, PIP4K2B, NOVA1, CHD7, GABRB3, ZNF677, KIF21A, CTNND2, GRIA4, PCDHGB7, SLC35F1,
TPR, SPECC1L, TCAF1, UNC5D, SRGAP3, FRRS1L, KCNA2, SENP2, FLRT3, LRP6, SLC16A14, EFCAB7, FIGN, PLEKHG1, ADD2, ENOX1, MN1, CASK, ATL1, WNT3, NCKAP1, PARD3B, ADCYAP1R1, MAPK10, TMEM14A
